paracrine signaling
Homo sapiens, Gene Ontology annotations

The transfer of information from one cell to another, where the signal travels from the signal-producing cell to the receiving cell by passive diffusion or bulk flow in intercellular fluid. The signaling cell and the receiving cell are usually in the vicinity of each other.

Identifier: GO:0038001
Synonyms: paracrine signalling
Parent terms: is a cell-cell signaling
Aspect: biological process
Evidence codes: IBA biological aspect of ancestor; IDA direct assay; IEA electronic annotation; ISS sequence or structural similarity; NAS non-traceable author statement

Genes annotated directly (7):
- CD34 (CD34 molecule): involved in, IDA PMID:21835908
- CGAS (cyclic GMP-AMP synthase): involved in, IDA PMID:24077100; IBA; IEA
- IL6ST (interleukin 6 cytokine family signal transducer): involved in, NAS PMID:35371975
- IL6 (interleukin 6): involved in, NAS PMID:35371975
- IL6R (interleukin 6 receptor): involved in, NAS PMID:35371975
- PDGFB (platelet derived growth factor subunit B): involved in, ISS
- FGF2 (fibroblast growth factor 2): involved in, ISS (has start location fibroblast of cardiac tissue; has end location cardiac muscle cell); IEA

Complexes and other annotated entities (2):
- Interleukin-6 sIL6R-mIL6ST receptor-ligand trans-signalling complex: involved in, NAS PMID:35371975
- Membrane bound interleukin-6 mIL6R receptor-ligand cluster-signalling complex: involved in, NAS PMID:35371975
